# PMC9899888-DataSheet 1.csv--DR-Down DN-Up

Organism: Homo sapiens
Source: Enrichr library Rummagene signatures
Set type: gene sets mined from supplementary tables of open-access papers
Resource: https://rummagene.com/

Labelled up (39):
AGFG1, BCR, CASP6, CCT6A, CD200, CDKN1B, FHL2, FILIP1L, GPX7, IFNGR1, KPNA2, LAMP3, LBH, LEF1, LTB, MEAF6, MRE11, NR2F2, ORC5, PHACTR2, PLEKHA1, PON2, PPFIBP1, PPIB, PRPF40A,
RAB27A, RIPOR2, SETBP1, SMC6, SOX9, SPRED2, STMN1, TGIF1, TMCC1, TRAF5, WTAP, ZDHHC13, ZKSCAN7, ZNF852

Study: PMC9899888
